GOCC_INTRACELLULAR_PROTEIN_CONTAINING_COMPLEX
Homo sapiens, MSigDB 2026.2.Hs, GO cellular component

intracellular protein-containing complex

Exact source: GO:0140535

Members (1047):
CUL4A, YAF2, TAF4B, PSMD5, ADRM1, PRKACG, RNF19B, RUVBL2, MAD2L2, PGGT1B, MAT1A, DCAF10, DGCR8, GTF2H2C_2, FBXL21P, BORCS8, RBBP7, PHF20L1, RTF1, PRAMEF12, FBXL2, KBTBD4, NAA16, HSP90AB3P, PRAMEF33,
POLR1C, NASP, NCBP2, ACTL6B, MAP3K7, QARS1, RAD51, ACTB, BRCC3, SGF29, NAA15, POLA1, RUVBL1, PSMB11, SPOP, KCTD17, PSMA2, CCT8L1P, TERT, EPC1, SESN3, PFDN6, PSMD7, POLR2M, TAF9B,
UBE2J2, RNF14, DCAF12L2, TRMT10C, TSNAX, DGKI, BLOC1S3, CSNK2A1, DCAF8L1, HPS3, AHR, EIF4G1, FBXW9, DNAAF2, RTRAF, FBXO36, MGA, KBTBD8, KBTBD6, FBXO27, FBXO39, SKIC8, PRAMEF27, PSMD6, POLR1D,
CBX2, EP400, RAD18, TARBP2, FBXO5, MED11, UBE2L3, AKAP14, IVNS1ABP, MED10, PSMG3, PSMG1, PRKAB2, ADAT2, MAPKAP1, CEP170, SMURF2, CUL9, PRKN, HDAC6, CAMK2A, AGO2, POLE4, GTF2E2, CARD11,
PELP1, SAMD11, ELP2, PPP3CC, ZFAND2B, FBXO3, ANAPC1, PRAMEF10, POLR2F, POTEI, RMP64, STX12, PRAMEF22, AKAP4, BLOC1S1, ELP1, MED31, CTNNB1, PTGES3, GTF2H2, FBXO30, KLHL40, FEM1C, BUB1B, NCBP3,
SUPT7L, PCGF6, FBXL15, DCAF4, REV3L, JADE3, COMMD1, RBX1, CBX7, KBTBD3, EEF1E1, RNF217, FBXW8, ARIH1, RACGAP1, KLHL30, SF3B5, SDF2L1, RBCK1, VCPKMT, TAF11L12, SHARPIN, POLR3GL, ANAPC7, SCLT1,
HSPA8, PSMA5, POLRMT, TAF9, KCMF1, PPP3R2, TSN, CDKN1B, LAMTOR1, FBXL3, KXD1, GSK3A, CDC37L1, CAMK2G, YPEL5, FBXO32, PPP3CA, FBXL17, WDR41, PRAMEF4, SPOPL, POLE2, CBLL1, RNF8, TAF11L7,
PSMD8, NOL9, ZNFX1, FBXO38, PRR5, POLR3E, PCGF2, WDR77, KLHL29, MBTD1, KBTBD12, PATL1, SKP1, TAF1L, PRAMEF2, TRAPPC4, BMAL1, EME1, CNOT9, NFKB2, OGT, ASB11, KCTD13, FBXO8, MED12,
PPP3R1, RPTOR, EIF2B1, FBXO47, KCTD5, PEX12, UBE3D, FBXO16, DCTN1, FAM8A1, POLR2J, NFKBIA, VHL, POLR3B, TRAPPC14, RARS1, SUPT20H, ASF1B, MCM3, CDC27, CIAO1, AMBRA1, FBXO31, TRAPPC3L, FBXO7,
CEP83, PSMC1, POLG2, ATP23, TAF11L3, GTF2F1, KLHL10, MED1, GTF2H2C, POLR1H, PHIP, KAT2B, FBXO9, PFDN1, NAA38, APC2, KLHL9, KLHL22, CSNK2B, GTF2H3, KLHL4, ASB12, UBE4A, CSDE1, RANBP9,
AMFR, TFDP1, GAN, SPSB4, TNFAIP1, TSC1, POTEE, TAF3, EPC2, YBX1, POLG, XRCC4, FEM1A, CNOT8, ZNF326, MEGF8, BLOC1S6, PRKX, BAG3, CHRAC1, ADORA1, PRKAB1, LIG4, HPS6, ATF2,
ASPSCR1, TRAF6, AIP, QRSL1, HNRNPU, JADE1, PRKAG3, FEM1B, TRAPPC10, CCDC61, PRORP, RNASEH2B, PRKAA2, NAA10, STK11, TRAPPC2, RMC1, IPP, PHC1, TRAF3, DCAF11, SPAG1, PSME4, POLE, RCHY1,
FBXO22, UBE2S, KLHL42, TSEN34, PDCD6, RANBP10, YEATS2, GLMN, KAT14, CNOT12, PSMA8, UBE2U, KLHL3, FBXL8, ZFAND2A, TADA2B, MORF4L1, MTOR, PHC3, BRD8, CCAR2, CDK7, CCT7, KLHL5, PSMC5,
DZIP1, CKS1B, GTF2H5, ANAPC2, TRAPPC8, KLHL31, DTL, DCAF12L1, TCEA1, ANAPC16, MALT1, PRAMEF26, NAA50, AGO3, MSL1, SF3B3, DCAF6, ING4, HCFC1, FBXO4, CUL7, USP22, CAMK1G, SNAPIN, HSPB8,
RTCB, PSMC6, DCAF1, POLR2A, POP1, NAA25, EIF4A1, PRAME, SDF2, RAB40C, OS9, KLHL41, ASB16, PSMD14, CNOT2, AUTS2, WWP2, POLR1B, TRRAP, FBXO24, BLOC1S5, POMT1, ACTL6A, TSLIG3A, DNAJB2,
DMAP1, EIF4E1B, CCNH, CCT8, TAF11L2, ECT2, KEAP1, TMEM183A, ERCC8, MNAT1, KLHL17, KNDC1, CTNNBIP1, PEX2, ASB1, PRAMEF11, JADE2, KANSL2, FBXL4, KLHL21, CCNF, POLR2C, POLR3C, POLR3K, GID4,
ZSWIM6, LAS1L, ZSWIM5, DEPDC5, ASB18, POLE3, PDRG1, ACTG1, FBXL12, RING1, KLHDC3, RNF168, TAF6, POLR3F, ADAT3, NCCRP1, EIF4G3, SMCR8, PSMB3, CCZ1, ANAPC11, WASHC4, PLAA, POLD2, GTF2A1,
RPP21, DCAF12, STIP1, UBAC1, KCTD10, FBXO43, ATXN7L3, EIF2B5, EIF4E2, UBE2B, PSMC4, FBXL7, NHEJ1, SAMD7, ASB4, MON1B, KLHL13, RNF7, ING3, STUB1, ANAPC15, MDN1, KLHL15, DPM1, KLHL36,
GTF2A2, VCP, PRICKLE1, TAF12, MEAF6, POLR2D, TSEN2, XRCC5, WDR26, CARD14, SNAP25, MAVS, SUGT1, TRAPPC5, ENY2, DCAF8, BLOC1S4, LZTR1, TENT2, TAF2, PSMD12, PSMB4, PRAMEF25, MYCBP2, MSL2,
ELP5, PCMTD1, USP7, CCDC120, BMAL2, FBXO28, DNAJC2, CNOT6L, PSMD10, POLR2L, TAF4, CNOT7, CTU1, ARNT, TRPC4AP, UBR1, PSMD9, LAMTOR5, KLHDC2, TSEN15, MON1A, TAF7L, URI1, PSMA1, PSMD13,
POLR2I, PRAMEF19, TSLIG2, FBXL19, DPM3, SUPT3H, RNF123, RICTOR, PSMC3, PRKACB, UBE2J1, TBPL1, MORF4L2, BTRC, FBXO21, AIMP1, SYNCRIP, POLR3D, CNTRL, HSPA14, FBXL6, CKS2, BRCA1, SUPT20HL2, DTNBP1,
POTEJ, DARS1, DCAF4L2, PRKAR2A, TRAPPC13, LMO7, FBXO42, BRPF1, BCOR, CIAO2B, PI4K2A, RNF2, KIF23, MAX, PRKAG1, GATC, KLHL24, GID8, PSMF1, FBXO6, FBXO25, KAT6A, CBX6, PAF1, HSD17B10,
BRPF3, UBE2C, DNAJB11, TIFA, PRAMEF17, FBXO48, ABAT, MED8, BCL10, E2F6, CIAO2A, SLC38A9, WDTC1, UBXN8, PSMA4, PSMB9, DROSHA, MIB2, ARIH2, POLR1E, CDC20B, LRRC41, TAF1, POP4, CNOT4,
ELAC2, KAT6B, CRCP, EIF2B3, LRR1, CNOT11, DYRK2, TRAF2, AMN1, TAF5, CNOT1, RPPH1, GTF2B, RAG1, TADA2A, CCT6A, TAF11, BLOC1S2, CPEB3, ATXN7, PPP3CB, LAMTOR3, HERPUD1, SOCS2, USP47,
ZSWIM8, KAT7, ERN1, PRKACA, PPP5C, AXIN1, DACT1, CDC73, RMND5B, MSL3B, CUL1, BORCS6, SIAH1, PSMD11, DOCK1, CRBN, FBXW7, RNASEH2A, MYZAP, PHC2, KLHL35, KANSL3, GTF2A1L, KLHL6, KLHL8,
DCAF17, FBH1, AKT1S1, KLHL32, RNF40, MED30, BARD1, CIAPIN1, PRAMEF1, TAF11L14, PAAF1, TAF7, VPS72, VBP1, KARS1, TRAPPC2B, RNASEH2C, COP1, EIF4G2, TRAPPC6A, POLA2, FBXW11, ASB2, PSMG2, ZZZ3,
CBX4, RPP38, HSP90AA1, BCL3, CCT4, PHF20, KLHL11, FBXO33, UBE2E1, PSMD2, TAF8, CARD10, PRIM2, ENC1, PSMB5, TMEM183BP, ING5, PRKDC, CCT3, CCT2, PSMB1, MCRS1, UBR2, CEP128, ITPR1,
POLR3G, PDE3B, NAA11, PRKAR1B, MARCHF6, POLD4, CNOT6, CAND1, DR1, KBTBD13, CBX8, SPSB3, EIF2B4, CUL2, FBXW10, SLX4, CSNK1A1, KBTBD7, SPSB2, TBP, CCIN, TSLIG1, RMND5A, HSP90AB1, ANAPC10,
SNAP47, TCP1, RNF144B, FBXL5, HPS1, CSNK2A2, KIF2A, KLHL28, PSMA7, FBXO11, PFDN5, DCAF15, GTF2F2, POLR2G, ANAPC13, TAF11L8, TAF11L11, PRAMEF7, XRCC6, WDR83OS, GTF2H4, KLHDC1, POLR2J3, POLR3H, EIF4E3,
WDR5, DDX1, FBXL14, DCLRE1C, L3MBTL2, DMAC2, DDB1, MED21, MAEA, KAT8, PSMD4, HSPB1, FBXO17, POP5, TAF11L10, MBIP, POLR2B, FBXO15, ERCC2, LARP1, CAMK2B, PSMB2, TRAPPC12, FBF1, FASN,
PFDN2, NDOR1, DCAF7, RPP30, IGF2BP1, AGO1, LRRC75A, GTF2E1, POLD1, KCTD2, ZYG11A, PSME2, PSMA6, TAF11L13, TRAPPC2L, STRADA, SPSB1, FBXO10, FBXL20, ASF1A, TOB1, IARS1, DCAF13, UBQLN4, PSMB7,
NCBP1, RNF20, CDC20, TRAPPC9, CUL3, TSLIG3B, BAG2, MUS81, UXT, MSL3, TAF11L6, FBXO34, BORCS7, KLHL18, CENPF, PCGF1, ZYG11B, BRAP, FBXO44, RYBP, KLHL38, CDC26, HPS5, NAA30, MAT2A,
ODF2, SEL1L, PSMB10, ARNT2, GPR37, ACTL8, POLR3A, MARS1, DCUN1D1, LAMTOR2, CLP1, TRAPPC1, PRAMEF14, RASGRP3, OTULIN, POLR2J2, PSMB8, UBE4B, MED7, TAF11L4, KLHL23, CUL4B, PRAMEF18, FBXL16, CDC23,
PSMA3, NCBP2L, AXIN2, BORCS5, CARD9, FBXO45, CCT5, PIGV, TTI1, GSK3B, PRAMEF8, PRAMEF15, RPP25, POLR2K, TADA3, FBXW5, CDC37, CCT8L2, TEX10, RAB40A, DCAF5, ELOC, PRAMEF13, RPAP3, APC,
CTR9, RNF144A, TAF6L, NFKB1, FBXW12, RNF19A, KLHL20, KAT5, IKBKG, ABTB1, ASB7, OTUD6B, TSPAN17, FBXO40, PSME3, ZFP36, TOPORS, ELP3, EIF4EBP3, POLR2H, FZR1, LAMTOR4, RMP24, PSMC2, CEP164,
POTEF, TAF11L9, RHOBTB2, CAMK2D, UBR3, UBE2V1, ERCC3, RNF11, CSNK2A3, PRKRA, DHX9, TRAF7, DDA1, ARMC8, NAA20, BABAM2, TUFT1, AHRR, PIGX, APPBP2, IDE, GTF2H1, DICER1, POLR2E, RPP14,
ANAPC4, PRAMEF5, ELP6, CCT6B, FBXO41, PRR5L, TRAPPC3, NAA35, KLHL1, ZER1, DNAJC9, LRRC58, EIF4B, KLHL14, RGP1, SENP3, EIF4H, ARMC5, CCDC47, PSMG4, TRAPPC6B, POP7, SKP2, PSMB6, EME2,
MLST8, BRD1, TSLIG3C, POLR1F, KLHL34, CCZ1B, ANAPC5, UBE2A, EIF2B2, POMT2, ZSWIM4, TRAPPC11, PSMD3, CNOT3, UBE2N, NIN, FBXL13, ERLEC1, EP400P1, MAT2B, CACYBP, BRCA2, C9orf72, DPM2, DCAF16,
SESN2, SUPT20HL1, DDB2, FNTA, RIC1, MRGBP, RAP1A, KAT2A, LARS1, ELOB, PAXX, GATB, ACTBL2, KLHL2, TAF5L, CEP89, EPRS1, FBXO2, EIF4E, PRKAG2, ASB15, POLR1G, HAT1, FBXW2, SEM1,
FBXW4, POLD3, BCORL1, EP300, SOCS7, PSME1, PEX10, DET1, EIF4A2, PIH1D2, PSMD1, PRKAA1, SYVN1, WDR18, TRIM21, AGO4, HPS4, ANKIB1, PRKAR1A, TSEN54, TRIM27, PRAMEF6, UBE2V2, MKLN1, RPP40,
KDM2B, YEATS4, DCAF8L2, LEO1, KBTBD2, KLHL26, TADA1, KANSL1, CCDC68, ELMO1, KLHL12, KLHL25, NEDD4, POTEKP, KLHL7, ANKRD9, UBR4, ASB9, ELP4, CIAO3, PCGF5, POLR1A, HSF1, DCAF4L1, KANSL1L,
CNOT10, PRAMEF20, USP33, AIMP2, TAF10, TAF13, CREBBP, BMI1, MMS19, CUL5, PRAMEF9, PRKAR2B, PRIM1, KLHDC10, MED17, CDC16, RPP25L, FBXO46, PCGF3, PEF1, RNF31, PIGM
